Set: Otosclerosis
Species: Homo sapiens
Database: Harmonizome dataset DISEASES Text-mining Gene-Disease Association Evidence Scores 2025
Description: Formation of spongy bone in the labyrinth capsule which can progress toward the STAPES (stapedial fixation) or anteriorly toward the COCHLEA leading to conductive, sensorineural, or mixed HEARING LOSS. Several genes are associated with familial otosclerosis with varied clinical signs. (Experimental Factor Ontology, EFO_0004213)
Set type: disease
Association: gene-disease associations from automated text-mining of biomedical literature
Measurement: association by text-mining

Genes (145):
- RELN (reelin)
- COL1A1 (collagen type I alpha 1 chain)
- TNFRSF11B (TNF receptor superfamily member 11b)
- MEPE (matrix extracellular phosphoglycoprotein)
- GJB2 (gap junction protein beta 2)
- COCH (cochlin)
- NOG (noggin)
- BMP4 (bone morphogenetic protein 4)
- SERPINF1 (serpin family F member 1)
- BMP2 (bone morphogenetic protein 2)
- COL1A2 (collagen type I alpha 2 chain)
- POU3F4 (POU class 3 homeobox 4)
- GDF6 (growth differentiation factor 6)
- OTOF (otoferlin)
- TMPRSS3 (transmembrane serine protease 3)
- MYO7A (myosin VIIA)
- SLC26A4 (solute carrier family 26 member 4)
- TGFB1 (transforming growth factor beta 1)
- MYO15A (myosin XVA)
- SLC26A2 (solute carrier family 26 member 2)
- GJB6 (gap junction protein beta 6)
- CCDC154 (coiled-coil domain containing 154)
- SAXO2 (stabilizer of axonemal microtubules 2)
- TNFSF11 (TNF superfamily member 11)
- ATOH1 (atonal bHLH transcription factor 1)
- SUPT3H (SPT3 homolog, SAGA and STAGA complex component)
- CDH23 (cadherin related 23)
- CD46 (CD46 molecule)
- ATP11B (ATPase phospholipid transporting 11B (putative))
- ZNRD2 (zinc ribbon domain containing 2)
- CCDC97 (coiled-coil domain containing 97)
- CCDC59 (coiled-coil domain containing 59)
- FOXL1 (forkhead box L1)
- EYA4 (EYA transcriptional coactivator and phosphatase 4)
- NF2 (NF2, moesin-ezrin-radixin like (MERLIN) tumor suppressor)
- EYA1 (EYA transcriptional coactivator and phosphatase 1)
- POU4F3 (POU class 4 homeobox 3)
- CTDSP2 (CTD small phosphatase 2)
- TMC1 (transmembrane channel like 1)
- BMP5 (bone morphogenetic protein 5)
- OTOS (otospiralin)
- EHBP1L1 (EH domain binding protein 1 like 1)
- ACAN (aggrecan)
- ANKFN1 (ankyrin repeat and fibronectin type III domain containing 1)
- C6orf163 (chromosome 6 open reading frame 163)
- USH1C (USH1 protein network component harmonin)
- IBSP (integrin binding sialoprotein)
- CCDC106 (coiled-coil domain containing 106)
- WHRN (whirlin)
- ESYT3 (extended synaptotagmin 3)
- KCNQ4 (potassium voltage-gated channel subfamily Q member 4)
- PJVK (pejvakin)
- TMPRSS4 (transmembrane serine protease 4)
- SLC17A8 (solute carrier family 17 member 8)
- CCDC192 (coiled-coil domain containing 192)
- MYO6 (myosin VI)
- PTX4 (pentraxin 4)
- GJC3 (gap junction protein gamma 3)
- PPP2R5B (protein phosphatase 2 regulatory subunit B'beta)
- HLA-A (major histocompatibility complex, class I, A)
- COL2A1 (collagen type II alpha 1 chain)
- COG5 (component of oligomeric golgi complex 5)
- GDF5 (growth differentiation factor 5)
- CCDC50 (coiled-coil domain containing 50)
- KCNE1 (potassium voltage-gated channel subfamily E regulatory subunit 1)
- OTOR (otoraplin)
- FAM20A (FAM20A golgi associated secretory pathway pseudokinase)
- CRTAP (cartilage associated protein)
- VSX1 (visual system homeobox 1)
- P3H1 (prolyl 3-hydroxylase 1)
- ADCY4 (adenylate cyclase 4)
- TCF25 (TCF25 ribosome quality control complex subunit)
- PCDH15 (protocadherin related 15)
- RBMXL1 (RBMX like 1)
- CNMD (chondromodulin)
- TSPEAR (thrombospondin type laminin G domain and EAR repeats)
- FAM20C (FAM20C golgi associated secretory pathway kinase)
- PRSS21 (serine protease 21)
- SMIM8 (small integral membrane protein 8)
- ARSJ (arylsulfatase family member J)
- MATN3 (matrilin 3)
- TNF (tumor necrosis factor)
- DRG2 (developmentally regulated GTP binding protein 2)
- KRTAP10-5 (keratin associated protein 10-5)
- PTH (parathyroid hormone)
- KCNJ10 (potassium inwardly rectifying channel subfamily J member 10)
- OR10G2 (olfactory receptor family 10 subfamily G member 2)
- DCTPP1 (dCTP pyrophosphatase 1)
- COL11A2 (collagen type XI alpha 2 chain)
- HOXA2 (homeobox A2)
- SH3PXD2B (SH3 and PX domains 2B)
- BMP3 (bone morphogenetic protein 3)
- BMP1 (bone morphogenetic protein 1)
- ZAN (zonadhesin)
- MINDY4B (MINDY family member 4B)
- ILDR1 (immunoglobulin like domain containing receptor 1)
- ACE (angiotensin I converting enzyme)
- NOMO3 (NODAL modulator 3)
- RPN2 (ribophorin II)
- RUNX2 (RUNX family transcription factor 2)
- RWDD2A (RWD domain containing 2A)
- RERGL (RERG like)
- COL4A3 (collagen type IV alpha 3 chain)
- ESD (esterase D)
- AHSG (alpha 2-HS glycoprotein)
- COPS3 (COP9 signalosome subunit 3)
- TELO2 (telomere maintenance 2)
- SLC26A5 (solute carrier family 26 member 5)
- SOX14 (SRY-box transcription factor 14)
- TBC1D24 (TBC1 domain family member 24)
- SIX1 (SIX homeobox 1)
- FKBP10 (FKBP prolyl isomerase 10)
- SAXO1 (stabilizer of axonemal microtubules 1)
- FAM111A (FAM111 trypsin like peptidase A)
- LMX1A (LIM homeobox transcription factor 1 alpha)
- SDR9C7 (short chain dehydrogenase/reductase family 9C member 7)
- ASPN (asporin)
- ZDHHC7 (zDHHC palmitoyltransferase 7)
- BMP7 (bone morphogenetic protein 7)
- BGLAP (bone gamma-carboxyglutamate protein)
- LOXHD1 (lipoxygenase homology PLAT domains 1)
- FGF3 (fibroblast growth factor 3)
- SALL1 (spalt like transcription factor 1)
- FGF9 (fibroblast growth factor 9)
- KCNE3 (potassium voltage-gated channel subfamily E regulatory subunit 3)
- OTOGL (otogelin like)
- COTL1 (coactosin like F-actin binding protein 1)
- ATRN (attractin)
- HRC (histidine rich calcium binding protein)
- CIB2 (calcium and integrin binding family member 2)
- SERPINH1 (serpin family H member 1)
- BDNF (brain derived neurotrophic factor)
- GYPC (glycophorin C (Gerbich blood group))
- FRZB (frizzled related protein)
- CDH7 (cadherin 7)
- C11orf87 (chromosome 11 open reading frame 87)
- HNRNPUL1 (heterogeneous nuclear ribonucleoprotein U like 1)
- ANGPTL7 (angiopoietin like 7)
- CRYM (crystallin mu)
- FGF8 (fibroblast growth factor 8)
- CDH20 (cadherin 20)
- AGT (angiotensinogen)
- MYH14 (myosin heavy chain 14)
- KCNJ15 (potassium inwardly rectifying channel subfamily J member 15)
- HLA-B (major histocompatibility complex, class I, B)
